Organism: Homo sapiens
Source: Rat Genome Database disease ontology annotations
Evidence codes: EXP inferred from experiment; IAGP association of genotype and phenotype; IEP expression pattern

Genes annotated directly (30):
- CD40 (CD40 molecule): EXP from CTD PMID:7621881
- CD40LG (CD40 ligand): EXP from CTD PMID:7621881
- CD68 (CD68 molecule): severity, IEP PMID:21071500; IEP PMID:23045593
- CFLAR (CASP8 and FADD like apoptosis regulator): EXP from CTD PMID:17659339
- CSF3 (colony stimulating factor 3): EXP from CTD PMID:17562247
- FGFR4 (fibroblast growth factor receptor 4): IAGP from ClinVar PMID:25741868
- GATA3 (GATA binding protein 3): EXP from CTD PMID:21037568
- GSTM1 (glutathione S-transferase mu 1): disease progression, IAGP PMID:21916526
- GSTP1 (glutathione S-transferase pi 1): EXP from CTD PMID:11406608
- GSTT1 (glutathione S-transferase theta 1): disease progression, IAGP PMID:21916526
- ICAM1 (intercellular adhesion molecule 1): EXP from CTD PMID:7621881; IEP PMID:7686390
- IFNA2 (interferon alpha 2): EXP from CTD PMID:16170182
- IL10 (interleukin 10): treatment, IEP PMID:21466366
- IL6 (interleukin 6): IAGP PMID:19573080 | treatment, IEP PMID:21466366
- ITK (IL2 inducible T cell kinase): IAGP from ClinVar
- JUN (Jun proto-oncogene, AP-1 transcription factor subunit): IEP PMID:12145210
- JUNB (JunB proto-oncogene, AP-1 transcription factor subunit): IEP PMID:12145210
- KLHDC8B (kelch domain containing 8B): EXP from CTD; IAGP from ClinVar; IAGP from ClinVar PMID:28492532 | susceptibility, IAGP from OMIM
- MAPK1 (mitogen-activated protein kinase 1): EXP from CTD PMID:7545087
- MET (MET proto-oncogene, receptor tyrosine kinase): IAGP from ClinVar PMID:14559814
- MTHFD2 (methylenetetrahydrofolate dehydrogenase (NADP+ dependent) 2, methenyltetrahydrofolate cyclohydrolase): EXP from CTD PMID:24688052
- NFKBIA (NFKB inhibitor alpha): EXP from CTD PMID:19223558; IAGP PMID:10340377; IAGP PMID:10556199
- PRAME (PRAME nuclear receptor transcriptional regulator): severity, IEP PMID:26044287
- PTPN1 (protein tyrosine phosphatase non-receptor type 1): EXP from CTD PMID:24531327
- PVT1 (Pvt1 oncogene): EXP from CTD PMID:21037568
- REL (REL proto-oncogene, NF-kB subunit): EXP from CTD PMID:21037568
- SDC1 (syndecan 1): IEP PMID:9746758
- TNFRSF8 (TNF receptor superfamily member 8): EXP from CTD PMID:10908157
- TNFSF8 (TNF superfamily member 8): EXP from CTD PMID:10908157
- UGT1A1 (UDP glucuronosyltransferase family 1 member A1): EXP from CTD PMID:18768784

Disease: Hodgkin's lymphoma
A lymphoma that is marked by the presence of a type of cell called the Reed-Sternberg cell.
Identifier: DOID:8567
Synonyms: CHL; HL; Hodgkin's disease; Hodgkin's sarcoma; Hodgkin disease; Hodgkin lymphoma
Parent terms: is a lymphoma
